# yolk sac (part 2 of 2)

Organism: Mus musculus
Source: Alliance of Genome Resources curated wild-type expression
Aspect: anatomical structure

Genes expressed here, continued:
- Mir295: (TS26, RT-PCR) PMID:28935707; (TS23, RT-PCR) PMID:28935707; 2 more
- Mir365-1: (TS17, RT-PCR) PMID:37744176
- Mir365-2: (TS17, RT-PCR) PMID:37744176
- Mir451a: (TS15, RNA in situ) PMID:22187428
- Mir503hg: (TS15, RT-PCR) PMID:36929003; (TS21, RT-PCR) PMID:36929003; 3 more
- Mirc5: (TS20, knock-in reporter) PMID:28935707; (TS17, knock-in reporter) PMID:28935707; 2 more
- Mirg: (TS24, RT-PCR) PMID:16309881; (TS20, RT-PCR) PMID:16309881
- Mitf (melanogenesis associated transcription factor): (TS15, RNA in situ) PMID:10381505
- Mixl1: (TS11, RT-PCR) PMID:11084649; (TS14, immunohistochemistry) PMID:24632399
- Mki67: (TS15, immunohistochemistry) PMID:14729577
- Mkx: (TS17, RNA in situ) PMID:16426902
- Mmp1a: (TS15, northern) PMID:11113146; (TS17, northern) PMID:11113146
- Mogat2: (TS26, RT-PCR) PMID:25535286
- Mpl: (TS19, RNA in situ) PMID:17634189; (TS18, RT-PCR) PMID:12393382; 9 more
- Mpo: (TS15, RT-PCR) PMID:12755332; (TS17, RT-PCR) PMID:8777716; 1 more
- Mrc1: (TS17, immunohistochemistry) PMID:9560474; (TS15, immunohistochemistry) PMID:9560474; 3 more
- Mrm3: (TS13, RT-PCR)
- Mrpl1: (TS13, RT-PCR) PMID:32987154
- Mrpl10: (TS13, RT-PCR) PMID:32987154
- Mrpl11 (mitochondrial ribosomal protein L11): (TS13, RT-PCR) PMID:32987154
- Mrpl12: (TS13, RT-PCR) PMID:32987154
- Mrpl13: (TS13, RT-PCR) PMID:32987154
- Mrpl14: (TS13, RT-PCR) PMID:32987154
- Mrpl15: (TS13, RT-PCR) PMID:32987154
- Mrpl16: (TS13, RT-PCR) PMID:32987154
- Mrpl17: (TS13, RT-PCR) PMID:32987154
- Mrpl18: (TS13, RT-PCR) PMID:32987154
- Mrpl19: (TS13, RT-PCR) PMID:32987154
- Mrpl20: (TS13, RT-PCR) PMID:32987154
- Mrpl21 (mitochondrial ribosomal protein L21): (TS13, RT-PCR) PMID:32987154
- Mrpl22 (mitochondrial ribosomal protein L22): (TS13, RT-PCR) PMID:32987154; (TS13, RT-PCR); 1 more
- Mrpl23: (TS13, RT-PCR) PMID:32987154
- Mrpl24: (TS13, RT-PCR) PMID:32987154
- Mrpl27: (TS13, RT-PCR) PMID:32987154
- Mrpl28: (TS13, RT-PCR) PMID:32987154
- Mrpl3: (TS13, RT-PCR) PMID:32987154; (TS13, RT-PCR) PMID:32376682; 1 more
- Mrpl30 (mitochondrial ribosomal protein L30): (TS13, RT-PCR) PMID:32987154
- Mrpl32: (TS13, RT-PCR) PMID:32987154
- Mrpl33: (TS13, RT-PCR) PMID:32987154
- Mrpl34 (mitochondrial ribosomal protein L34): (TS13, RT-PCR) PMID:32987154
- Mrpl35: (TS13, RT-PCR) PMID:32987154
- Mrpl36: (TS13, RT-PCR) PMID:32987154
- Mrpl37: (TS13, RT-PCR) PMID:32987154
- Mrpl38: (TS13, RT-PCR) PMID:32987154
- Mrpl39: (TS13, RT-PCR) PMID:32987154
- Mrpl4: (TS13, RT-PCR) PMID:32987154
- Mrpl40: (TS13, RT-PCR) PMID:32987154
- Mrpl41: (TS13, RT-PCR) PMID:32987154
- Mrpl42: (TS13, RT-PCR) PMID:32987154
- Mrpl43: (TS13, RT-PCR) PMID:32987154
- Mrpl44: (TS13, RT-PCR); (TS13, RT-PCR) PMID:32376682; 1 more
- Mrpl45: (TS13, RT-PCR) PMID:32987154
- Mrpl46: (TS13, RT-PCR) PMID:32987154
- Mrpl47: (TS13, RT-PCR) PMID:32987154
- Mrpl48: (TS13, RT-PCR) PMID:32987154
- Mrpl49: (TS13, RT-PCR) PMID:32987154
- Mrpl50: (TS13, RT-PCR) PMID:32987154
- Mrpl51: (TS13, RT-PCR) PMID:32987154
- Mrpl52: (TS13, RT-PCR) PMID:32987154
- Mrpl53: (TS13, RT-PCR) PMID:32987154
- Mrpl54: (TS13, RT-PCR) PMID:32987154
- Mrpl55: (TS13, RT-PCR) PMID:32987154
- Mrpl57: (TS13, RT-PCR) PMID:32987154
- Mrpl58: (TS13, RT-PCR) PMID:32987154
- Mrpl9: (TS13, RT-PCR) PMID:32987154
- Mrps10: (TS13, RT-PCR) PMID:32987154
- Mrps11 (mitochondrial ribosomal protein S11): (TS13, RT-PCR) PMID:32987154
- Mrps12: (TS13, RT-PCR) PMID:32987154
- Mrps14 (mitochondrial ribosomal protein S14): (TS13, RT-PCR) PMID:32987154
- Mrps15: (TS13, RT-PCR) PMID:32987154
- Mrps16 (mitochondrial ribosomal protein S16): (TS13, RT-PCR) PMID:32987154
- Mrps17: (TS13, RT-PCR) PMID:32987154
- Mrps18a (mitochondrial ribosomal protein S18A): (TS13, RT-PCR) PMID:32987154
- Mrps18b: (TS13, RT-PCR) PMID:32987154
- Mrps18c: (TS13, RT-PCR) PMID:32987154; (TS13, RT-PCR) PMID:32376682; 1 more
- Mrps21: (TS13, RT-PCR) PMID:32987154
- Mrps22 (mitochondrial ribosomal protein S22): (TS13, RT-PCR); (TS13, RT-PCR) PMID:32987154; 1 more
- Mrps23: (TS13, RT-PCR) PMID:32987154
- Mrps24: (TS13, RT-PCR) PMID:32987154
- Mrps25: (TS13, RT-PCR); (TS13, RT-PCR) PMID:32987154
- Mrps26: (TS13, RT-PCR) PMID:32987154
- Mrps27: (TS13, RT-PCR) PMID:32987154
- Mrps28: (TS13, RT-PCR) PMID:32987154
- Mrps30: (TS13, RT-PCR) PMID:32987154
- Mrps31: (TS13, RT-PCR) PMID:32987154
- Mrps33: (TS13, RT-PCR) PMID:32987154
- Mrps34: (TS13, RT-PCR) PMID:32987154
- Mrps35: (TS13, RT-PCR) PMID:32987154
- Mrps5 (mitochondrial ribosomal protein S5): (TS13, RT-PCR) PMID:32987154
- Mrps6: (TS13, RT-PCR) PMID:32987154
- Mrps7: (TS13, RT-PCR) PMID:32987154
- Mrps9: (TS13, RT-PCR) PMID:32987154
- Mrtfa: (TS23, RT-PCR) PMID:17183527
- Mrtfb: (TS23, RT-PCR) PMID:17183527
- Msr1: (TS15, immunohistochemistry) PMID:15580571; (TS17, immunohistochemistry) PMID:15580571
- Msx1: (TS26, RT-PCR) PMID:22966238; (TS15, RT-PCR) PMID:22966238; 1 more
- Msx2: (TS13, RT-PCR) PMID:22966238; (TS26, RT-PCR) PMID:22966238; 1 more
- Mt1: (TS19, RT-PCR) PMID:14525987; (TS22, RT-PCR) PMID:14525987; 15 more
- Mtcp1: (TS23, RT-PCR) PMID:9285687
- Mtpap: (TS13, RT-PCR)
- Mttp: (TS21, RNase protection) PMID:10553000; (TS26, RNase protection) PMID:10553000; 4 more
- Mtus1: (TS19, immunohistochemistry) PMID:24288149; (TS20, RT-PCR) PMID:24288149; 7 more
- Myb: (TS15, RT-PCR) PMID:9811459; (TS14, RT-PCR) PMID:9324354; 2 more
- Mybl1: (TS24, northern) PMID:7813437; (TS20, northern) PMID:7813437; 4 more
- Mybl2: (TS14, RNA in situ) PMID:8649849; (TS22, northern) PMID:8649849; 5 more
- Myh11: (TS23, RT-PCR) PMID:17183527
- Myot: (TS14, RNA in situ) PMID:11335118
- Nap1l5: (TS17, RT-PCR) PMID:20168089
- Nbn: (TS15, RNA in situ) PMID:10915761
- Nck1: (TS13, knock-in reporter) PMID:12808099
- Ncoa4: (TS17, western) PMID:40468068
- Ndn: (TS17, RT-PCR) PMID:20168089
- Ndufa9: (TS13, RT-PCR)
- Ndufs8: (TS13, RT-PCR)
- Neurl3: (TS15, knock-in reporter) PMID:37230320; (TS13, knock-in reporter) PMID:37230320; 1 more
- Nf2: (TS13, RNA in situ) PMID:16894610
- Nfe2: (TS14, RT-PCR) PMID:9324354; (TS15, RT-PCR) PMID:9811459
- Nfkb1: (TS18, RT-PCR) PMID:8138038; (TS20, RT-PCR) PMID:8138038; 4 more
- Nkx2-5: (TS15, RT-PCR) PMID:27713415
- Nnat: (TS17, RT-PCR) PMID:20168089
- Notch1: (TS15, RT-PCR) PMID:18206867; (TS17, RT-PCR) PMID:18206867
- Nrg1: (TS26, RNA in situ) PMID:9342050; (TS23, RNA in situ) PMID:9342050; 1 more
- Nrp1: (TS22, immunohistochemistry) PMID:18570254; (TS26, immunohistochemistry) PMID:18570254; 2 more
- Nucb2: (TS20, immunohistochemistry) PMID:28855042
- Nxf7: (TS13, RNA in situ) PMID:23675524; (TS11, RNA in situ) PMID:23675524
- Ociad1: (TS13, immunohistochemistry) PMID:12889067; (TS19, immunohistochemistry) PMID:12889067
- Oga (O-GlcNAcase): (TS17, knock-in reporter) PMID:22314054; (TS20, knock-in reporter) PMID:22314054
- Olr1: (TS22, RT-PCR) PMID:18474940
- Onecut1: (TS15, RT-PCR) PMID:11027604
- Orc6: (TS13, RT-PCR)
- Osbpl5: (TS17, RT-PCR) PMID:20168089
- Pam16 (presequence translocase-asssociated motor 16): (TS20, immunohistochemistry) PMID:12704206; (TS16, immunohistochemistry) PMID:12704206
- Parm1 (prostate androgen-regulated mucin-like protein 1): (TS14, RNA in situ) PMID:22766399
- Pcdh1: (TS20, RNA in situ) PMID:18729229; (TS16, RNA in situ) PMID:18729229
- Pcna: (TS15, immunohistochemistry) PMID:25138534
- Pcsk5: (TS13, RNA in situ) PMID:8698813
- Pdgfa (platelet derived growth factor, alpha): (TS13, RNase protection) PMID:2155144
- Pdgfb: (TS22, RT-PCR) PMID:21593423; (TS13, RNase protection) PMID:2155144; 1 more
- Pdgfra: (TS13, RNase protection) PMID:2155144
- Pdgfrb: (TS13, RNase protection) PMID:2155144; (TS22, RT-PCR) PMID:21593423
- Pdx1: (TS20, RT-PCR) PMID:9291463; (TS11, RT-PCR) PMID:9291463; 3 more
- Pecam1: (TS23, immunohistochemistry) PMID:12098698; (TS14, immunohistochemistry) PMID:11231080; 26 more
- Peg10: (TS17, RT-PCR) PMID:20168089; (TS16, RT-PCR) PMID:12840045
- Peg3: (TS17, RT-PCR) PMID:20168089
- Pepf: (TS25, northern) PMID:11566730; (TS22, northern) PMID:11566730; 7 more
- Pf4: (TS19, RT-PCR) PMID:12755332; (TS15, RT-PCR) PMID:18213587; 2 more
- Pgp: (TS19, western) PMID:27731369; (TS13, immunohistochemistry) PMID:27731369; 1 more
- Phlda2: (TS19, western) PMID:10594239; (TS22, northern) PMID:10594239; 7 more
- Phlda3: (TS19, western) PMID:10594239; (TS26, northern) PMID:10594239; 4 more
- Pitx2: (TS12, RNA in situ) PMID:12421714
- Plagl1: (TS17, RT-PCR) PMID:20168089
- Plat: (TS15, RT-PCR) PMID:29618843
- Plcg1: (TS15, western) PMID:11744703; (TS15, knock-in reporter) PMID:11744703
- Plcg2: (TS13, RT-PCR) PMID:11744703; (TS15, western) PMID:11744703
- Pls3: (TS17, immunohistochemistry) PMID:7655078
- Pmpcb (peptidase (mitochondrial processing) beta): (TS13, RT-PCR)
- Podxl: (TS23, RT-PCR) PMID:15701716
- Podxl2: (TS23, RT-PCR) PMID:15701716
- Pold2 (polymerase (DNA directed), delta 2, regulatory subunit): (TS13, RT-PCR)
- Polr1a: (TS13, RT-PCR)
- Polr1d: (TS13, RT-PCR)
- Pon2: (TS16, RT-PCR) PMID:12840045; (TS21, RT-PCR) PMID:12840045
- Pon3: (TS16, RT-PCR) PMID:12840045; (TS21, RT-PCR) PMID:12840045
- Postn: (TS21, RT-PCR) PMID:22966238; (TS26, RT-PCR) PMID:22966238; 3 more
- Pou5f1 (POU domain, class 5, transcription factor 1): (TS15, RT-PCR) PMID:19043588; (TS13, RT-PCR) PMID:19043588
- Ppp1r13b: (TS13, RT-PCR) PMID:18304521
- Ppp1r35: (TS13, RT-PCR); (TS13, RT-PCR) PMID:32628936
- Ppp1r9a: (TS21, RT-PCR) PMID:12840045; (TS17, RT-PCR) PMID:20168089; 1 more
- Ppp2r5c: (TS24, RT-PCR) PMID:16309881; (TS20, RT-PCR) PMID:16309881
- Prdm14 (PR domain containing 14): (TS13, RT-PCR) PMID:19043588; (TS15, RT-PCR) PMID:19043588
- Prdm6: (TS15, northern) PMID:17662997; (TS13, northern) PMID:17662997
- Prim1: (TS13, RT-PCR)
- Prl2c2 (prolactin family 2, subfamily c, member 2): (TS26, northern) PMID:9808778; (TS22, northern) PMID:9808778; 2 more
- Procr: (TS12, knock-in reporter) PMID:35587592
- Prpf4b: (TS13, RT-PCR)
- Prss8: (TS15, RNA in situ) PMID:17174946
- Psap: (TS23, RNA in situ) PMID:7992842
- Ptch1: (TS17, RT-PCR) PMID:18206867; (TS15, RT-PCR) PMID:18206867
- Ptch2 (patched 2): (TS15, RT-PCR) PMID:18206867; (TS17, RT-PCR) PMID:18206867
- Pten: (TS14, immunohistochemistry) PMID:9990064; (TS22, RT-PCR) PMID:21593423; 1 more
- Pth1r: (TS12, RNA in situ) PMID:12586782
- Ptk2: (TS12, western) PMID:20737513; (TS14, RT-PCR) PMID:20737513; 2 more
- Ptma: (TS17, RNA in situ) PMID:8866647
- Ptn: (TS19, northern) PMID:8537330
- Ptpn12: (TS12, RNA in situ) PMID:17070019
- Ptprc: (TS19, immunohistochemistry) PMID:30573502; (TS15, immunohistochemistry) PMID:18594778
- Ptprs: (TS14, RNA in situ) PMID:14613977
- Pxn: (TS14, RT-PCR) PMID:20737513; (TS15, RT-PCR) PMID:20737513; 2 more
- Qki: (TS13, RT-PCR) PMID:15175265
- Rab11a: (TS13, RT-PCR)
- Rab20: (TS13, RNA in situ) PMID:22008794
- Rabgap1l (RAB GTPase activating protein 1-like): (TS15, knock-in reporter) PMID:10585558; (TS13, knock-in reporter) PMID:10585558
- Rac1: (TS15, western) PMID:20737513
- Rag1: (TS15, RT-PCR) PMID:9058795; (TS18, RT-PCR) PMID:9058795; 4 more
- Ranbp2: (TS13, RT-PCR)
- Rara: (TS23, RT-PCR) PMID:17652913; (TS13, RT-PCR) PMID:15175265; 2 more
- Rasip1: (TS10, RNA in situ) PMID:19272373
- Rbbp4: (TS13, RT-PCR)
- Rbm47: (TS13, RNA in situ) PMID:24916387; (TS13, RNA in situ) PMID:26789794
- Rela: (TS14, western) PMID:25009997
- Reln: (TS15, RT-PCR) PMID:18213587; (TS15, RT-PCR) PMID:21530336
- Rhoa: (TS15, western) PMID:20737513
- Rhox4b: (TS25, RT-PCR) PMID:14648851; (TS14, RT-PCR) PMID:14648851; 3 more
- Rhox5: (TS10, northern) PMID:2210045; (TS12, northern) PMID:2210045
- Rian: (TS15, RNA in situ) PMID:19194500; (TS20, RNA in situ) PMID:19194500
- Riok1: (TS13, RT-PCR)
- Ripk3: (TS17, immunohistochemistry) PMID:29950720
- Ripk4: (TS12, RNA in situ) PMID:22008794
- Rnf128: (TS21, RNA in situ) PMID:12435366; (TS13, RNA in situ) PMID:12435366; 1 more
- Rnh1: (TS15, RT-PCR) PMID:29408805
- Rpain: (TS13, RT-PCR)
- Rpl32 (ribosomal protein L32): (TS13, northern) PMID:14729577
- Rpn1: (TS15, immunohistochemistry) PMID:25009997
- Rps28: (TS13, knock-in reporter) PMID:9784405
- Runx1: (TS17, RT-PCR) PMID:25290738; (TS12, knock-in reporter) PMID:10226014; 25 more
- Runx2: (TS15, immunohistochemistry) PMID:27802172; (TS13, immunohistochemistry) PMID:27802172; 1 more
- Runx3: (TS15, immunohistochemistry) PMID:27802172; (TS13, immunohistochemistry) PMID:27802172
- Ryk: (TS18, northern) PMID:8034026; (TS12, northern) PMID:8034026; 2 more
- S100a1: (TS12, RNA in situ) PMID:11108964
- S100a4: (TS13, RNA in situ) PMID:7615639
- S100g: (TS14, northern) PMID:7588067; (TS20, northern) PMID:7588067; 3 more
- Sall4: (TS13, RNA in situ) PMID:30401915
- Samd1: (TS13, RT-PCR) PMID:36810619; (TS17, RT-PCR) PMID:36810619; 3 more
- Sars1: (TS13, RT-PCR)
- Scara5: (TS17, western) PMID:40468068
- Sdhaf2: (TS13, RT-PCR)
- Sel1l3: (TS12, RNA in situ) PMID:22008794; (TS13, RNA in situ) PMID:22008794; 1 more
- Selenop: (TS13, RNA in situ) PMID:22008794; (TS12, RNA in situ) PMID:22008794; 1 more
- Selenos: (TS15, immunohistochemistry) PMID:25009997; (TS14, western) PMID:25009997
- Sephs2: (TS19, northern) PMID:8986768; (TS23, northern) PMID:8986768; 1 more
- Serpinb6a: (TS23, RT-PCR) PMID:7608171
- Serpine1: (TS19, RT-PCR) PMID:24019535
- Serpinf2 (serine (or cysteine) peptidase inhibitor, clade F, member 2): (TS15, RT-PCR) PMID:29618843
- Sfrp1: (TS15, RNA in situ) PMID:10640709; (TS20, RNA in situ) PMID:10640709; 1 more
- Sgk1: (TS13, RNA in situ) PMID:11335130
- Sgpl1: (TS12, immunohistochemistry) PMID:23041657
- Shh: (TS15, western) PMID:25009997
- Shisa5: (TS12, RNA in situ) PMID:17481602; (TS11, RNA in situ) PMID:17481602
- Siae: (TS19, northern) PMID:8662838; (TS13, RT-PCR) PMID:8662838; 2 more
- Ska2: (TS13, RT-PCR)
- Slc11a2: (TS15, immunohistochemistry) PMID:16787915; (TS15, RT-PCR) PMID:16787915; 1 more
- Slc19a1: (TS19, RNA in situ) PMID:12887734; (TS16, RNA in situ) PMID:12887734; 3 more
- Slc20a1: (TS15, RT-PCR) PMID:25138534; (TS11, RT-PCR) PMID:25138534; 3 more
- Slc20a2: (TS17, RT-PCR) PMID:19882669; (TS17, RT-PCR) PMID:25138534; 5 more
- Slc23a3: (TS14, northern) PMID:7588067; (TS20, northern) PMID:7588067; 1 more
- Slc25a37: (TS11, RNA in situ) PMID:16511496; (TS15, RT-PCR) PMID:16787915; 1 more
- Slc2a3: (TS17, RNA in situ) PMID:14613977; (TS15, RNA in situ) PMID:14613977; 2 more
- Slc30a1: (TS19, northern) PMID:10952993; (TS21, northern) PMID:10952993
- Slc34a2: (TS13, RT-PCR) PMID:19233126
- Slc34a3: (TS13, RT-PCR) PMID:19233126
- Slc38a1: (TS19, RT-PCR) PMID:31570606; (TS15, RT-PCR) PMID:31570606
- Slc38a2: (TS19, RT-PCR) PMID:31570606; (TS15, RT-PCR) PMID:31570606
- Slc38a4: (TS19, RT-PCR) PMID:31570606; (TS17, RT-PCR) PMID:20168089; 1 more
- Slc39a1 (solute carrier family 39 (zinc transporter), member 1): (TS17, RT-PCR) PMID:14525987; (TS21, northern) PMID:14525987; 8 more
- Slc39a2: (TS21, RT-PCR) PMID:14525987; (TS20, RT-PCR) PMID:14525987; 3 more
- Slc39a3: (TS22, northern) PMID:14525987; (TS19, northern) PMID:14525987; 3 more
- Slc39a5: (TS13, RNA in situ) PMID:14613977
- Slc39a8: (TS15, RNA in situ) PMID:14613977; (TS24, RT-PCR) PMID:21658371; 11 more
- Slc40a1: (TS15, RT-PCR) PMID:16787915
- Slc67a1: (TS22, northern) PMID:9499412
- Slc8a1: (TS26, immunohistochemistry) PMID:22407925
- Smad1: (TS13, immunohistochemistry) PMID:11784053; (TS17, RNA in situ) PMID:9566949; 1 more
- Smad2: (TS17, immunohistochemistry) PMID:12799085; (TS13, immunohistochemistry) PMID:12799085; 1 more
- Smad4: (TS19, RT-PCR) PMID:18087045
- Smad5: (TS12, RNA in situ) PMID:10079226; (TS19, RT-PCR) PMID:18087045
- Smarca2 (SWI/SNF related BAF chromatin remodeling complex subunit ATPase 2): (TS14, immunohistochemistry) PMID:11231080; (TS13, immunohistochemistry) PMID:11231080
- Smarca4: (TS15, RT-PCR) PMID:18206867; (TS17, RT-PCR) PMID:18206867; 2 more
- Smarcc1 (SWI/SNF related BAF chromatin remodeling complex subunit C1): (TS15, RT-PCR) PMID:18206867; (TS17, immunohistochemistry) PMID:18206867; 1 more
- Smox: (TS12, RNA in situ) PMID:22008794
- Snai2: (TS13, knock-in reporter) PMID:9659933
- Snapc2: (TS13, RT-PCR)
- Snx1: (TS13, RT-PCR) PMID:16214895
- Snx2: (TS13, RT-PCR) PMID:16214895
- Snx3: (TS13, RNA in situ) PMID:23416069
- Sox17: (TS15, immunohistochemistry) PMID:26418893
- Sox6: (TS17, RT-PCR) PMID:37744176
- Sox7: (TS15, immunohistochemistry) PMID:27802172; (TS11, knock-in reporter) PMID:28577909
- Sp1: (TS21, RNase protection) PMID:1989904
- Sparc: (TS22, northern) PMID:3339096; (TS20, RNA in situ) PMID:40544540; 5 more
- Spi1: (TS13, RT-PCR) PMID:18800919; (TS15, RT-PCR) PMID:23936136; 1 more
- Spink1: (TS13, RNA in situ) PMID:22008794
- Spint1: (TS15, RNA in situ) PMID:17174946
- Spn (sialophorin): (TS15, immunohistochemistry) PMID:34910918
- Spp2: (TS13, RNA in situ) PMID:17683524
- Srd5a3: (TS17, knock-in reporter) PMID:20637498; (TS20, knock-in reporter) PMID:20637498
- Srf: (TS20, RT-PCR) PMID:21401944
- Stab2: (TS15, RNA in situ) PMID:15907457
- Stat5a: (TS15, RT-PCR) PMID:24309470; (TS13, RT-PCR) PMID:24309470; 1 more
- Stat5b: (TS14, RT-PCR) PMID:24309470; (TS15, RT-PCR) PMID:24309470; 1 more
- Steap3: (TS17, western) PMID:40468068
- Stim1: (TS21, RT-PCR) PMID:9680387
- Stra6: (TS11, RNA in situ) PMID:10727869; (TS15, RNA in situ) PMID:9203140; 1 more
- Supv3l1 (suppressor of var1, 3-like 1 (S. cerevisiae)): (TS24, knock-in reporter) PMID:19937380; (TS11, knock-in reporter) PMID:19937380
- Suz12: (TS17, RT-PCR) PMID:29342143
- T: (TS12, RT-PCR) PMID:16545989; (TS13, RT-PCR) PMID:18800919; 1 more
- T8219b01: (TS15, RNA in situ) PMID:14613977
- Taf4: (TS13, RNA in situ) PMID:27026076
- Taf4b: (TS13, RNA in situ) PMID:27026076
- Tagln: (TS19, RT-PCR) PMID:25138534; (TS23, RT-PCR) PMID:17183527; 1 more
- Tal1: (TS13, northern) PMID:14729577; (TS20, RT-PCR) PMID:10529424; 13 more
- Tbx2: (TS21, RT-PCR) PMID:22966238; (TS26, RT-PCR) PMID:22966238; 2 more
- Tbx5: (TS21, RT-PCR) PMID:22966238; (TS15, RT-PCR) PMID:22966238; 2 more
- Tcl1: (TS23, RT-PCR) PMID:9285687; (TS22, RT-PCR) PMID:9285687
- Tek: (TS12, northern) PMID:8034026; (TS15, RT-PCR) PMID:18206867; 13 more
- Tfap2a: (TS15, RT-PCR) PMID:22966238; (TS13, RT-PCR) PMID:22966238; 1 more
- Tfeb: (TS11, RT-PCR) PMID:25138534; (TS17, RT-PCR) PMID:25138534; 3 more
- Tfrc (transferrin receptor): (TS15, RNA in situ) PMID:1397688; (TS15, RT-PCR) PMID:16787915; 2 more
- Tgfb1: (TS15, RNA in situ) PMID:1696875; (TS20, RT-PCR) PMID:8138038; 14 more
- Tgfb2: (TS15, RT-PCR) PMID:29618843
- Tgfb3: (TS15, RT-PCR) PMID:29618843
- Tgfbr1 (transforming growth factor, beta receptor I): (TS15, immunohistochemistry) PMID:9879710; (TS17, immunohistochemistry) PMID:9879710; 2 more
- Tgfbr2: (TS22, RT-PCR) PMID:21593423; (TS17, immunohistochemistry) PMID:9879710; 3 more
- Thbd (thrombomodulin): (TS11, immunohistochemistry) PMID:12195698
- Thbs1: (TS15, RT-PCR) PMID:18213587
- Thpo: (TS12, RT-PCR) PMID:12393382; (TS22, RT-PCR) PMID:12393382; 4 more
- Tie1: (TS13, RNA in situ) PMID:7647376; (TS20, RNA in situ) PMID:7647376; 1 more
- Timm22: (TS13, RT-PCR)
- Tjp1: (TS20, RT-PCR) PMID:21401944
- Tle5: (TS13, RNA in situ) PMID:8369224
- Tlr2: (TS11, immunohistochemistry) PMID:31729371
- Tmed2: (TS11, RNA in situ) PMID:20178780
- Tmod1: (TS15, western) PMID:14657235; (TS14, western) PMID:18927466
- Tmprss2: (TS13, RNA in situ) PMID:22008794; (TS12, RNA in situ) PMID:22008794
- Tmx2: (TS13, RT-PCR)
- Tnf: (TS20, RT-PCR) PMID:8138038; (TS16, RT-PCR) PMID:8138038; 4 more
- Tnfrsf1a: (TS16, RT-PCR) PMID:8138038; (TS20, RT-PCR) PMID:8138038; 4 more
- Tnfrsf1b: (TS25, RT-PCR) PMID:8138038; (TS16, RT-PCR) PMID:8138038; 4 more
- Tnfrsf22 (tumor necrosis factor receptor superfamily, member 22): (TS22, RT-PCR) PMID:12102730; (TS20, RT-PCR) PMID:12102730
- Tnfrsf23: (TS22, RT-PCR) PMID:12102730; (TS25, northern) PMID:12102730; 1 more
- Tnni3: (TS15, RT-PCR) PMID:27713415
- Tnrc6a: (TS15, RT-PCR) PMID:22187428
- Tns1: (TS15, RT-PCR) PMID:20737513; (TS14, RT-PCR) PMID:20737513
- Tpsab1: (TS13, RT-PCR) PMID:16777228; (TS15, RT-PCR) PMID:16777228
- Trap1a: (TS13, RNA in situ) PMID:17683524
- Trf: (TS15, RT-PCR) PMID:16787915; (TS13, RNA in situ) PMID:22008794
- Trit1: (TS13, RT-PCR)
- Tsc22d1: (TS11, RNA in situ) PMID:10473130; (TS21, RT-PCR) PMID:10473130
- Tspan32: (TS15, RNA in situ) PMID:10950922; (TS17, RNA in situ) PMID:10950922
- Ttpa: (TS21, RNase protection) PMID:10553000; (TS21, RT-PCR) PMID:10553000; 2 more
- Ttr (transthyretin): (TS13, RT-PCR) PMID:9152011; (TS16, RNA in situ) PMID:3690669; 3 more
- Tubgcp4: (TS13, RT-PCR)
- Ubr4: (TS15, immunohistochemistry) PMID:30111582
- Vav1: (TS15, RT-PCR) PMID:9811459
- Vcam1: (TS22, RT-PCR) PMID:21593423; (TS13, immunohistochemistry) PMID:11784053
- Vcl: (TS12, western) PMID:20737513; (TS20, RT-PCR) PMID:21401944; 3 more
- Vegfa: (TS22, RT-PCR) PMID:21593423; (TS14, RT-PCR) PMID:10700190; 7 more
- Vegfb: (TS13, RNA in situ) PMID:10340753
- Vegfc: (TS14, RNA in situ) PMID:9794766
- Vhl: (TS20, RNA in situ) PMID:9256442; (TS17, RNA in situ) PMID:9256442
- Vps26a: (TS13, RT-PCR) PMID:16214895
- Vrk1: (TS23, RT-PCR) PMID:12782311; (TS21, RT-PCR) PMID:12782311; 4 more
- Vrk2: (TS22, RT-PCR) PMID:12782311; (TS17, RT-PCR) PMID:12782311; 4 more
- Vrk3: (TS20, RT-PCR) PMID:12782311; (TS17, RT-PCR) PMID:12782311; 4 more
- Vtn: (TS15, RT-PCR) PMID:29618843
- Wasf2: (TS15, immunohistochemistry) PMID:20737513
- Wnt10b (WNT family member 10B): (TS18, RT-PCR) PMID:9160667
- Wnt2: (TS13, RT-PCR) PMID:18800919
- Wnt3: (TS13, RT-PCR) PMID:18800919
- Wnt4: (TS13, RT-PCR) PMID:18800919
- Wnt5a: (TS18, RT-PCR) PMID:9160667; (TS13, RT-PCR) PMID:18800919
- Wnt5b: (TS13, RT-PCR) PMID:18800919
- Wnt6: (TS13, RT-PCR) PMID:18800919
- Wnt7a: (TS13, RT-PCR) PMID:18800919
- Wnt8a (WNT family member 8A): (TS13, RT-PCR) PMID:18800919
- Wt1: (TS20, RT-PCR) PMID:8541567
- Xlr4a: (TS13, RNA in situ) PMID:22008794
- Xlr4b (X-linked lymphocyte-regulated 4B): (TS13, RNA in situ) PMID:22008794
- Xlr4c: (TS13, RNA in situ) PMID:22008794
- Ylpm1: (TS13, RT-PCR)
- Zc3h4: (TS13, RT-PCR)
- Zdbf2: (TS13, RT-PCR) PMID:24589776; (TS25, RT-PCR) PMID:24589776
- Zeb2: (TS15, RNA in situ) PMID:16957952
- Zfp148: (TS15, RT-PCR) PMID:23936136
- Zfp36: (TS20, northern) PMID:26952984; (TS17, northern) PMID:26952984; 3 more
- Zfp367: (TS16, RT-PCR) PMID:15344908
- Zfp36l1: (TS20, northern) PMID:26952984; (TS17, northern) PMID:26952984; 3 more
- Zfp36l2: (TS17, northern) PMID:19633199; (TS17, northern) PMID:26952984; 9 more
- Zfp36l3: (TS22, northern) PMID:26952984; (TS20, northern) PMID:26952984; 3 more
- Zfp407: (TS13, RT-PCR)
- Zfpm1: (TS13, immunohistochemistry) PMID:9230307; (TS13, RT-PCR) PMID:18800919; 1 more
- Zim1: (TS17, RT-PCR) PMID:20168089
- Zwint: (TS13, RT-PCR)

Further genes annotated to more specific terms (125):
Aldh1a2, Bmper, Scarf1, Ifitm3, Lamp2, Flcn, Sox18, Mecom, Ephb1, Krt8, Smo, Emcn, Vil1, Aff1, Foxs1, Cited4, Ipp, Col3a1, Plpp3, Slc43a1, Fgfr4, Tcf12, Ran, Ift27, Cd44,
Ahnak, F2, Pdpn, Prrx2, Ric8a, Krt19, Lgals2, Grn, Lrpap1, Ldlrap1, Ifitm1, Cxcr4, Epcam, Ate1, Slc39a4, Col18a1, Cited2, Mmp9, Hnrnpl, Cubn, Jdp2, Fxyd5, Scarb1, Hoxb6, Daam1,
Inka1, Trp53, Itga4, Tec, Lrp1, Rybp, Acta1, Foxj3, Slc2a2, Tdh, Smad9, Dppa3, Elf4, Trim71, Mmrn2, Fcer1g, Prkcq, Chd7, Pls1, Pim1, Tet1, Rcn2, Lrp2, Anxa6, Ctsd,
Xist, Ccnd2, Mir126a, Foxj1, Rapgef2, Mir106a, Serpina1, Foxk1, Gcnt2, Slc22a3, Ikzf2, Gata3, Actc1, Snrk, Tet3, Ccl11, Alox15, Tet2, Mfge8, Kdm5c, Tmem14c, Lef1, Pla2g12b, Foxa3, Tcp1,
Ms4a3, Map1lc3b, Mapk3, Fgf3, Slc2a1, Epb42, Fosl1, Esrra, Ddx11, Prrx1, Mapk1, Lcp1, Apoc2, Notch4, Foxh1, Vezf1, Dot1l, Id3, Anxa2, Cpgi5563, Cited1, Eomes, Tbx3, Nr5a2, Zfat

Identifier: EMAPA:16085
Parent terms: part of extraembryonic component
Child terms with annotated genes: yolk sac endoderm (164); yolk sac mesoderm (90); primordial germ cell of yolk sac (2); yolk sac mesenchyme (148); yolk sac blood vessel (53)
